Gene set: PMC3849657 F1
Species: Homo sapiens
Database: Enrichr library PFOCR Pathways 2023
Study: PMC3849657
Set type: genes read from a pathway figure of a published paper
Resource: https://pfocr.wikipathways.org/

Genes (13):
- AREG (amphiregulin)
- ASCL2 (achaete-scute family bHLH transcription factor 2)
- BCL2L1 (BCL2 like 1)
- BIRC5 (baculoviral IAP repeat containing 5)
- CCN2 (cellular communication network factor 2)
- LATS1 (large tumor suppressor kinase 1)
- LATS2 (large tumor suppressor kinase 2)
- LPA (lipoprotein(a))
- MST1 (macrophage stimulating 1)
- SOX2 (SRY-box transcription factor 2)
- TAFAZZIN (tafazzin, phospholipid-lysophospholipid transacylase)
- TBX5 (T-box transcription factor 5)
- YES1 (YES proto-oncogene 1, Src family tyrosine kinase)
